Gene set: SAM
Species: Homo sapiens
Database: Enrichr library Pfam InterPro Domains
Set type: genes whose proteins contain a domain or belong to a family
Resource: ftp://ftp.ebi.ac.uk/pub/databases/interpro/

Genes (55):
ANKS1A, ANKS1B, ANKS3, ANKS4B, ANKS6, ARAP2, BFAR, BICC1, CASKIN1, CASKIN2, CNKSR2, CNKSR3, EPHA1, EPHA10, EPHA2, EPHA5, EPHA6, EPHA7, EPHA8, EPHB1, EPHB2, EPHB3, EPHB4, GAREM1, INPPL1,
IPR001660, L3MBTL3, L3MBTL4, PHC2, PPFIA1, PPFIA2, PPFIA3, PPFIA4, PPFIBP1, PPFIBP2, RP1-21O18.1, SAMD1, SAMD14, SAMD3, SAMD4B, SAMD5, SAMD7, SAMD8, SAMD9, SCMH1, SCML1, SCML2, SCML4, SEC23IP, SGMS1,
SHANK1, SHANK2, UBP1, USH1G, ZCCHC14
